# PMC4407352-12916 2015 329 MOESM1 ESM.docx-3-Additional Table 2B Association Of Genome-Wide Significant TSH And FT4a SNPS With Late AMD Look-Up In AMD GWASb

Organism: Homo sapiens
Source: Enrichr library Rummagene signatures
Set type: gene sets mined from supplementary tables of open-access papers
Resource: https://rummagene.com/

Labelled up (23):
- AADAT (aminoadipate aminotransferase)
- ABO (ABO, alpha 1-3-N-acetylgalactosaminyltransferase and alpha 1-3-galactosyltransferase)
- CAPNS2 (calpain small subunit 2)
- CAPZB (capping actin protein of muscle Z-line subunit beta)
- DIO1 (iodothyronine deiodinase 1)
- FGF7 (fibroblast growth factor 7)
- FOXE1 (forkhead box E1)
- GLIS3 (GLIS family zinc finger 3)
- IGFBP5 (insulin like growth factor binding protein 5)
- INSR (insulin receptor)
- ITPK1 (inositol-tetrakisphosphate 1-kinase)
- LHX3 (LIM homeobox 3)
- LPCAT2 (lysophosphatidylcholine acyltransferase 2)
- MBIP (MAP3K12 binding inhibitory protein 1)
- NFIA (nuclear factor I A)
- NR3C2 (nuclear receptor subfamily 3 group C member 2)
- NRG1 (neuregulin 1)
- PDE10A (phosphodiesterase 10A)
- PDE8B (phosphodiesterase 8B)
- PRDM11 (PR/SET domain 11)
- SASH1 (SAM and SH3 domain containing 1)
- SOX9 (SRY-box transcription factor 9)
- VEGFA (vascular endothelial growth factor A)

Study: PMC4407352
